# NCI-N87

Organism: Homo sapiens
Source: Harmonizome dataset COSMIC Cell Line Gene Mutation Profiles
Set type: cell line
Association: gene-cell line associations by mutation of gene in cell line
Measurement: gene mutation by data aggregation

Genes (403):
CORIN APOB RC3H1 MAP1A CFAP36 ICE1 RGPD8 PXMP4 VTA1 MED1 MEF2C CARD16 SUSD4 SLC18A2 CDH15 TCOF1 SIK3 KCTD20 RIMKLB ERBB2 DOCK8 GPN1 AGFG1 UGT1A7 TXNDC15
NALCN KRT15 GPR63 MDC1 OR10G8 OR51H1 ZNF417 PCSK7 CCDC87 MTMR2 PDZD2 MUC12 EVPL SLIT3 MICU3 ZFHX3 PHETA2 MYH6 CCHCR1 CDKN1A VWA8 KRTAP4-4 OTOG RELN PSMB8
CEL PTPN13 NPY4R CLTCL1 DIS3 ZEB2 B4GALNT2 OR4P4 UGGT2 TMC3 STARD9 CCDC8 NUP43 CAPN3 GRM6 MAP3K14 TBPL2 NLRP5 NBPF10 OR2T2 IGF2BP1 CES2 KIF24 LILRB3 KIR2DL3
FXR2 KRT78 TIGD6 SGCE DNAH1 CLEC4E FOXR1 GALNT8 CNBD1 TSPEAR GPR108 SCN2A NLRP3 CIT ZFPM2 TIGD7 BRD2 GRIA1 PRG4 TRADD UFL1 PDGFRB SCYL2 ANKRD60 PCDHGB2
HLA-C HSPG2 NME9 GMPPA NCAPG RPS23 SAXO6 ADAMTS18 TMPRSS11F MYH11 ZNF804A PCNT DTX2 ROBO2 HLA-E MTIF2 PARP6 DNAH17 SUPT20H HPX EVC USP41P CDC23 PDP2 MRGPRX1
KCNH4 NPC1 KIF1A ACD ARHGAP35 ANAPC2 RIC8A TCTN2 GAS2L3 TBC1D21 COL19A1 FLG MUC4 BLOC1S5 NFU1 MUC7 APPL2 NANOS3 GLB1L SHH COL5A1 ZMYM2 DEFB1 USP44 ACSS2
ABCA8 XDH TRIM35 HLA-B PKD1L2 CFAP91 PTPRN ING3 TRIM42 TG KCTD9 ZFAND6 GLRB SP1 DCLRE1B PEG3 ZBTB22 CORO2B MYO7B PTGS2 TRIML2 NSMAF ABI3BP TRAK1 TOPBP1
SLC2A3 NRXN1 RPE65 TCHP MCM8 CTU2 CDR1 SBNO1 MYO10 MSH6 PGM2L1 ATPAF2 ARL13B NCAPD3 PHYKPL MAG ABCA4 ASPM TPI1 ALDH8A1 CIAO1 SNX5 PDE4DIP OLFML2A MTUS1
OR5D3 OR4M1 KCNQ3 PLG BAHCC1 NID2 RP1L1 DYSF EPHA7 MYOF CNTNAP3B SDK2 KIF2B SLC6A9 GBA2 KMT2D TMEM102 NOTCH2NLA ATP10B TDRD12 TP53 ZNF768 FCHSD2 ABCB1 BMP15
ATF7IP MC3R HDHD5 DCDC2 MUC6 SLC39A5 MRPL18 ZNF433 ACBD7 HHAT ZNF516 NPAS2 AUTS2 AQP12B OBSCN HK2 LY75 SLC7A13 RNF214 EML5 ITPR3 SLC45A4 CSMD1 ZNF891 SLC2A7
IL2 SLCO4C1 TTC29 HTR7 EGF SSBP2 WDR62 PTRH1 MERTK ABCC11 BNC1 TMEM132A HADHA RBM17 H3-7 INTS2 SOCS4 CNTLN JUP POTEH AEN CHEK2 RIF1 ZIM2 WDFY4
DDX41 NPFFR2 VARS1 KRT4 FLOT1 ITGA8 INCENP MUC16 KRT8P11 OR6F1 CACNA1H TMEM67 DYNLT2 MRPL30 SDK1 ATP8B3 LCN9 DDX12P DDX18 EEIG1 KRTAP4-6 CTNNA2 P2RY13 CNN1 TSC22D4
KLRG1 WDHD1 APOL1 FRG1 SEL1L NPAS3 HRNR SEC31A AHNAK2 SLC2A14 NTRK3 AK5 CACNA1G PKLR SEC14L1 VPS4A ZNF507 EPPK1 PSORS1C1 TOMM20L VWDE TMPRSS11E EDIL3 CCN3 CEMIP
PDE6C AP5Z1 DTHD1 TRIM49C PCDH11Y GON4L TXNDC2 NUDT3 SCML4 ADCY5 CDH7 ARHGAP22 FNDC1 NLRP12 KRTAP22-2 TTN EPHA8 NFATC3 CYP2A13 PYGO1 OBP2A IRX6 GFM2 CDHR3 JAKMIP3
ANGPT1 FCGRT RBM20 SLC45A1 FRG1BP DLGAP5 PLXNB2 ITGA7 AMER3 KDM6B NOC2L MED24 CUEDC1 OR4D11 SLC6A4 NLRP7 IFT172 LRIT3 TEAD4 RBM19 PCDHGA12 ANKRD36C SAMD4B SHCBP1 MYO3A
NR2E3 DCHS2 GPR176 KIR3DL2 CNGB3 PKP2 CEP128 ZZEF1 PASK HELB TRIM41 CCDC33 GARIN6 ENAM ANO7 ELF3 SMU1 DIP2B GCDH LPIN1 ABCA6 GBF1 KIR3DL1 PCLO SYNE1
GALT KIAA1671 MKI67
